Set: FLUTAMIDE
Species: Homo sapiens
Database: Harmonizome dataset DGIdb Drug Targets 2026
Description: A (trifluoromethyl)benzene that has formula C11H11F3N2O3. (Chemical Entities of Biological Interest Ontology, CHEBI_5132)
Link: https://dgidb.org/results?searchType=drug&searchTerms=FLUTAMIDE
Set type: drug
Association: protein-drug associations by data aggregation and curation
Measurement: association by data aggregation

Genes (18):
PEBP1 VIP AQP9 TH CDKN1A KLK3 MPO IL2RA BIRC5 G6PD AR RORC CYP2C9 CYP2C19 NFE2L2 CYP3A4 CYP1A2 EHMT2
